negative regulation of collateral sprouting
Xenopus tropicalis, Gene Ontology annotations

Any process that stops, prevents, or reduces the frequency, rate or extent of collateral sprouting.

Identifier: GO:0048671
Synonyms: down regulation of collateral sprouting; down-regulation of collateral sprouting; downregulation of collateral sprouting
Parent terms: is a negative regulation of cell growth; is a negative regulation of developmental growth; is a regulation of collateral sprouting; is a negative regulation of axonogenesis
Regulates: negatively regulates collateral sprouting
Aspect: biological process
Evidence codes: IBA biological aspect of ancestor

Genes annotated directly (2):
- ulk1 (unc-51 like autophagy activating kinase 1): involved in, IBA
- ulk2 (unc-51 like autophagy activating kinase 2): involved in, IBA
